membrane coat
Aspergillus nidulans FGSC A4, Gene Ontology annotations

Any of several different proteinaceous coats that can associate with membranes. Membrane coats include those formed by clathrin plus an adaptor complex, the COPI and COPII complexes, and possibly others. They are found associated with membranes on many vesicles as well as other membrane features such as pits and perhaps tubules.

Identifier: GO:0030117
Parent terms: is a membrane protein complex; part of cytoplasm; part of coated membrane
Child terms with annotated genes: clathrin coat (15); AP-type membrane coat adaptor complex (13); vesicle coat (25)
Aspect: cellular component
Evidence codes: IEA electronic annotation

Genes annotated directly: part of, IEA (10):
- ANIA_05950 (putative AP-2 adaptor complex subunit beta)
- ANIA_05972 (coatomer subunit beta')
- ANIA_04547 (coatomer subunit gamma)
- ANIA_04207 (AP-1 complex subunit gamma)
- ANIA_01177 (coatomer subunit beta)
- ANIA_08291 (putative AP-3 complex subunit delta)
- ANIA_03026 (coatomer subunit alpha)
- ANIA_00165 (AP-3 complex subunit beta)
- ANIA_07016 (AP-2 complex subunit alpha)
- ANIA_03029 (putative AP-1 adaptor complex subunit beta)

Further genes annotated to more specific terms (19):
- ANIA_00665 (protein aneA)
- ANIA_00697 (uncharacterized protein)
- ANIA_00922 (coatomer subunit delta)
- ANIA_02050 (clathrin light chain CLC1)
- ANIA_03080 (Sec23/Sec24 family protein)
- ANIA_03696 (epsin)
- ANIA_03821 (uncharacterized protein)
- ANIA_04463 (clathrin heavy chain)
- ANIA_05641 (putative AP-3 adaptor complex subunit mu)
- ANIA_06080 (coatomer subunit zeta)
- ANIA_07682 (AP-1 complex subunit sigma)
- ANIA_07741 (AP-2 complex subunit mu)
- ANIA_08795 (AP-1 complex subunit mu)
- aps2
- sar1 (Arf family GTPase sarA)
- sec13 (GTPase-activating protein SEC13)
- sec23 (GTPase-activating protein SEC23)
- sec24
- sec31 (protein sec31)
